# AM404

Organism: Homo sapiens
Source: Probes & Drugs

Targets (42):
- ALDH1A1 (aldehyde dehydrogenase 1 family member A1): biochemical pActivity 4.65
- ALOX15 (arachidonate 15-lipoxygenase): biochemical pActivity 6.6
- CNR1 (cannabinoid receptor 1): biochemical pActivity 5.75; cellular pActivity 5.82
- CNR2 (cannabinoid receptor 2): biochemical pActivity 4.89; cellular pActivity 5.89
- CYP1A2 (cytochrome P450 family 1 subfamily A member 2): biochemical pActivity 4.7
- CYP2C19 (cytochrome P450 family 2 subfamily C member 19): biochemical pActivity 5.3
- CYP2C9 (cytochrome P450 family 2 subfamily C member 9): biochemical pActivity 5.3
- CYP3A4 (cytochrome P450 family 3 subfamily A member 4): biochemical pActivity 5.3
- FAAH (fatty acid amide hydrolase): biochemical pActivity 5.43
- FTL (ferritin light chain): biochemical pActivity 5.4
- GAA (alpha glucosidase): biochemical pActivity 4.38
- HPGD (15-hydroxyprostaglandin dehydrogenase): biochemical pActivity 4.45
- KMT2A (lysine methyltransferase 2A): biochemical pActivity 4.4
- LEF: biochemical pActivity 4.6
- MAPK1 (mitogen-activated protein kinase 1): biochemical pActivity 4.85
- MAPT (microtubule associated protein tau): biochemical pActivity 4.78
- MEN1 (menin 1): biochemical pActivity 4.4
- NPSR1 (neuropeptide S receptor 1): biochemical pActivity 5.0
- PSMA1 (proteasome 20S subunit alpha 1): biochemical pActivity 4.55
- PSMA2 (proteasome 20S subunit alpha 2): biochemical pActivity 4.55
- PSMA3 (proteasome 20S subunit alpha 3): biochemical pActivity 4.55
- PSMA4 (proteasome 20S subunit alpha 4): biochemical pActivity 4.55
- PSMA5 (proteasome 20S subunit alpha 5): biochemical pActivity 4.55
- PSMA6 (proteasome 20S subunit alpha 6): biochemical pActivity 4.55
- PSMA7 (proteasome 20S subunit alpha 7): biochemical pActivity 4.55
- PSMA8 (proteasome 20S subunit alpha 8): biochemical pActivity 4.55
- PSMB1 (proteasome 20S subunit beta 1): biochemical pActivity 4.55
- PSMB10 (proteasome 20S subunit beta 10): biochemical pActivity 4.55
- PSMB11 (proteasome subunit beta 11): biochemical pActivity 4.55
- PSMB2 (proteasome 20S subunit beta 2): biochemical pActivity 4.55
- PSMB3 (proteasome 20S subunit beta 3): biochemical pActivity 4.55
- PSMB4 (proteasome 20S subunit beta 4): biochemical pActivity 4.55
- PSMB5 (proteasome 20S subunit beta 5): biochemical pActivity 4.55
- PSMB6 (proteasome 20S subunit beta 6): biochemical pActivity 4.55
- PSMB7 (proteasome 20S subunit beta 7): biochemical pActivity 4.55
- PSMB8 (proteasome 20S subunit beta 8): biochemical pActivity 4.55
- PSMB9 (proteasome 20S subunit beta 9): biochemical pActivity 4.55
- SKA: biochemical pActivity 5.92
- TGR: biochemical pActivity 4.3
- TP53 (tumor protein p53): biochemical pActivity 4.5
- TRPV1 (transient receptor potential cation channel subfamily V member 1): biochemical pActivity 7.58
- TRPV4 (transient receptor potential cation channel subfamily V member 4): inhibitor; biochemical pActivity 5.0
